Organism: Homo sapiens
Source: DisGeNET, all sources
Class: Disease or Syndrome

Score 0.3 or more (8):
- CCDC88B (coiled-coil and HOOK domain protein 88B)
- SLC11A1 (solute carrier family 11 member 1)
- TLR2 (toll like receptor 2)
- TLR1 (toll like receptor 1)
- IL23R (interleukin 23 receptor)
- RAB32 (RAB32, member RAS oncogene family)
- LTA (lymphotoxin alpha)
- BATF3 (basic leucine zipper ATF-like transcription factor 3)

Score 0.1 to 0.3 (27):
- HLA-DRB1 (major histocompatibility complex, class II, DR beta 1)
- LACC1 (laccase domain multifunctional purine nucleosidase 1)
- CCDC122 (coiled-coil domain containing 122)
- HLA-B (major histocompatibility complex, class I, B)
- TNFSF15 (TNF superfamily member 15)
- C1orf141 (chromosome 1 open reading frame 141)
- CDH18 (cadherin 18)
- COX4I1 (cytochrome c oxidase subunit 4I1)
- IFNG (interferon gamma)
- IL10 (interleukin 10)
- PRKN (parkin RBR E3 ubiquitin protein ligase)
- TNF (tumor necrosis factor)
- RIPK2 (receptor interacting serine/threonine kinase 2)
- SIGLEC5 (sialic acid binding Ig like lectin 5)
- IL18R1 (interleukin 18 receptor 1)
- IL33R (interleukin 33 receptor)
- FILIP1 (filamin A interacting protein 1)
- BBS9 (Bardet-Biedl syndrome 9)
- DELEC1 (deleted in esophageal cancer 1)
- SLC2A13 (solute carrier family 2 member 13)
- RMI2 (RecQ mediated genome instability 2)
- SNX20 (sorting nexin 20)
- LINC01091 (long independently transcribed non-coding RNA 1091)
- WASF5P (WASP family member 5, pseudogene)
- UBE2V1P15 (UBE2V1 pseudogene 15)
- LINC00690 (long independently transcribed non-coding RNA 690)
- LINC02571 (long independently transcribed non-coding RNA 2571)

Score below 0.1, mostly text-mined (155):
SDHD, VDR, NOD2, LRRK2, PACRG, IL6, MBL2, TLR4, RBM45, ERBB2, MICA, HLA-A, HLA-DQA1, HSPD1, IL2, IL4, IL12B, BTNL2, APOE, CTLA4, SLC26A3, GEM, CFH, HSD11B2, IL1B,
IL2RA, IL10RB, IL12RB2, IL17A, CXCL10, KIR3DL1, MRC1, NGF, CFP, S100A6, CCL4, TGFBR2, DDX39B, DDX39A, SLC7A9, TOLLIP, IL17F, SERPINA3, ACACA, ACTG1, ACTG2, ANXA1, ANXA2, APOA1, BCHE,
FMNL1, CASP8, CD14, TNFSF8, CD40, CD40LG, CCR5, CR1, CYP2E1, CYP19A1, DEFB1, F2R, FCN1, FCN2, FLNA, CXCR3, GSTM1, HIF1A, HLA-C, HLA-DQB1, HLA-DRB4, HSPE1, IGF1, IL1A, IL1RN,
IL5RA, CXCR2, IL10RA, IL13, IL13RA1, IL15, ISG20, KDR, KIR2DS1, KIR3DL2, LDLR, LGALS3, LTB, CIITA, MICB, MNAT1, MPZ, NFKBIL1, NOS2, PAEP, PCK1, POLG, PREP, RNU1-4, S100A1,
S100B, CCL3, SLAMF1, SOD2, STAT3, TAP1, TFAM, TGFB1, TGFBR1, TOP2A, VEGFA, FCN3, SOCS1, NR1I2, BCL10, MAP3K14, IL32, FHL5, BMS1, MFN2, MASP2, ACOT7, NLRP1, PTPN22, SPAG8,
NUPR1, RNU1-1, ACAD8, IL37, TOR1B, CD274, CD209, IL22, FOXP3, NT5C3A, PARL, IL26, EMC3, AKR1B10, MAVS, HAMP, ZNF410, PINK1, SLC52A2, GAL3ST4, ADGB, TIRAP, PWAR1, STING1, IRGM,
ACTBL2, POTEKP, POTEM, CCR2, H3C9P

Disease: Leprosy
UMLS: C0023343
